Organism: Sus scrofa
Source: Gene Ontology annotations
Aspect: molecular function
Evidence codes: IEA electronic annotation

Genes annotated directly (1):
- HCN4 (hyperpolarization activated cyclic nucleotide gated potassium channel 4): enables, IEA

GO term: voltage-gated potassium channel activity involved in SA node cell action potential depolarization
Enables the transmembrane transfer of a potassium ion by a voltage-gated channel through the plasma membrane of an SA node cardiac muscle cell contributing to the depolarization phase of an action potential. A voltage-gated channel is a channel whose open state is dependent on the voltage across the membrane in which it is embedded.
Identifier: GO:0086041
Synonyms: voltage-gated potassium channel activity involved in SAN cell action potential depolarization; voltage-gated potassium channel activity involved in sinoatrial node cell action potential depolarization
Parent terms: is a voltage-gated potassium channel activity
